Compound: Bisindolylmaleimide II
Species: Homo sapiens
Database: Probes & Drugs

Targets (5):
- CAMK2D (calcium/calmodulin dependent protein kinase II delta): biochemical pActivity 5.72
- PDPK1 (3-phosphoinositide dependent protein kinase 1): biochemical pActivity 4.85
- PHKA1 (phosphorylase kinase regulatory subunit alpha 1): biochemical pActivity 6.12
- PRKACA (protein kinase cAMP-activated catalytic subunit alpha): biochemical pActivity 6.8
- SIRT2 (sirtuin 2): biochemical pActivity 5.08
